Organism: Caenorhabditis elegans
Source: WormBase phenotype annotations

Genes whose perturbation gives this phenotype (5):
- egl-19 (Voltage-dependent L-type calcium channel subunit alpha): (allele) WBPaper00002305
- hst-2 (Heparan sulfate 2-O-sulfotransferase hst-2): (RNAi) WBPaper00045573
- unc-105 (Degenerin-like protein unc-105): (allele) WBPaper00002305
- unc-58 (Potassium channel domain-containing protein;Uncoordinated protein 58): (allele) WBPaper00002305
- unc-90: (allele) WBPaper00002305

Phenotype: fewer eggs in utero
Adult animals display a smaller number of eggs inside the uterus compared to controls
Identifier: WBPhenotype:0002019
Parent terms: is a reproductive system development variant
